Organism: Saccharomyces cerevisiae S288C
Source: Alliance of Genome Resources disease annotations
Evidence codes: IEA electronic annotation

Associated genes (1):
- MRP2 (mitochondrial 37S ribosomal protein uS14m MRP2): implicated via orthology, IEA based on MRPS14 (Hsa)

Disease: combined oxidative phosphorylation deficiency 38
A combined oxidative phosphorylation deficiency that has material basis in homozygous or compound heterozygous mutation in the MRPS14 gene on chromosome 1q25.1.
Identifier: DOID:0111466
Synonyms: COXPD38; MRPS14-related condition
Parent terms: is a autosomal recessive disease; is a combined oxidative phosphorylation deficiency
